Relations of Homo sapiens TUBG1 in curated interaction databases, through Pathway Commons

TUBG1 interacts with ACTB (BioGRID) [PMID 23443559]; AGBL5 (BioGRID) [PMID 32060285]; AGRN (BioGRID) [PMID 23443559]; AHCTF1 (BioGRID) [PMID 24509916]; AKAP9 (IntAct) [PMID 19242490]; AMPD2 (IntAct/BioGRID) [PMID 27173435]; ANGPT1 (BioGRID) [PMID 35271311]; APP (BioGRID) [PMID 21244100]; ARF6 (BioGRID) [PMID 34079125]; ARMC5 (BioGRID) [PMID 23443559]; ARPC1B (BioGRID) [PMID 20603326]; ASPM (IntAct) [PMID 28436967]; ATP5F1C (IntAct/BioGRID) [PMID 29568061]; ATR (BioGRID) [PMID 17171639]; AUP1 (IntAct/BioGRID) [PMID 26496610]; AURKA (BioGRID) [PMID 20603326]; AURKB (IntAct/BioGRID) [PMID 32707033]; AXIN1 (IntAct) [PMID 19390532]; AXL (IntAct/BioGRID) [PMID 35384245]; BAG2 (IntAct/BioGRID) [PMID 23443559, 26496610, 29568061]; BAG5 (IntAct/BioGRID) [PMID 29568061]; BAP1 (BioGRID) [PMID 35446349]; BARD1 (BioGRID) [PMID 29858377]; BCL2L14 (IntAct/BioGRID) [PMID 30833792]; BICD1 (IntAct) [PMID 17139249].
TUBG1 interacts with BRCA1 (BioGRID/HPRD) [PMID 9789027, 11691781, 15367667, 22262852, 22833046, 24289923]; BRD1 (BioGRID) [PMID 31753913]; CACYBP (IntAct/BioGRID) [PMID 29568061]; CAD (BioGRID) [PMID 23443559]; CAMK2D (IntAct/BioGRID) [PMID 32707033]; CAMK2G (IntAct/BioGRID) [PMID 26496610]; CCDC8 (BioGRID) [PMID 23443559]; CCNE1 (BioGRID) [PMID 15514162]; CCP110 (IntAct/BioGRID) [PMID 12361598, 35709258]; CCT2 (IntAct/BioGRID) [PMID 23443559, 26496610, 29568061]; CCT3 (IntAct/BioGRID) [PMID 23443559, 26496610, 29568061]; CCT4 (IntAct/BioGRID) [PMID 23443559, 26496610, 29568061]; CCT5 (IntAct/BioGRID) [PMID 23443559, 26496610, 29568061]; CCT6A (IntAct/BioGRID) [PMID 23443559, 26496610, 29568061]; CCT7 (IntAct/BioGRID) [PMID 23443559, 26496610, 29568061]; CCT8 (IntAct/BioGRID) [PMID 23443559, 26496610, 29568061]; CD2BP2 (BioGRID) [PMID 28561026]; CDC20 (BioGRID) [PMID 19167333]; CDC5L (IntAct/BioGRID) [PMID 20467437]; CDK2 (BioGRID) [PMID 15670215]; CDK5RAP2 (IntAct/DIP/BioGRID) [PMID 21135143, 26192437, 26297806]; CDK5RAP3 (BioGRID) [PMID 21465471]; CDKN2A (IntAct/BioGRID) [PMID 29568061]; CENPJ (BioGRID/HPRD) [PMID 11003675, 30530478]; CENPV (BioGRID) [PMID 31260673].
TUBG1 interacts with CEP131 (BioGRID) [PMID 31067453]; CEP152 (DIP) [PMID 26297806]; CEP164 (BioGRID) [PMID 32060285]; CEP170 (DIP) [PMID 26297806]; CEP250 (BioGRID) [PMID 23443559]; CEP295 (BioGRID) [PMID 32060285]; CEP44 (BioGRID) [PMID 32060285]; CEP55 (IntAct) [PMID 17853893]; CEP63 (DIP) [PMID 26297806]; CEP72 (IntAct) [PMID 19536135]; CEP97 (BioGRID) [PMID 32060285]; CETN1 (BioGRID) [PMID 32060285]; CFTR (IntAct) [PMID 36012204]; CGAS (BioGRID) [PMID 30471916]; CLPTM1L (IntAct/BioGRID) [PMID 26496610]; CNTN2 (HPRD) [PMID 17891179]; COIL (BioGRID) [PMID 34079125]; COL18A1 (BioGRID) [PMID 23443559]; COQ8A (IntAct/BioGRID) [PMID 32707033]; COX4I1 (IntAct/BioGRID) [PMID 26496610]; CPS1 (IntAct/BioGRID) [PMID 26496610]; CPT1A (IntAct/BioGRID) [PMID 26496610]; CSN3 (BioGRID) [PMID 17350042]; CSNK1A1 (IntAct/BioGRID) [PMID 27684187, 32707033]; CSNK1D (IntAct/BioGRID) [PMID 32707033].
TUBG1 interacts with CSTPP1 (IntAct/BioGRID) [PMID 29568061]; CTBP1 (BioGRID) [PMID 16481748]; CTSS (BioGRID) [PMID 34709727]; CUL3 (BioGRID) [PMID 35563538]; CUL4A (BioGRID) [PMID 25542213]; CUL4B (BioGRID) [PMID 25542213]; CYLD (BioGRID) [PMID 31067453]; DCAF7 (IntAct/BioGRID) [PMID 29568061]; DCPS (BioGRID) [PMID 29478914]; DDA1 (BioGRID) [PMID 23443559]; DDRGK1 (BioGRID) [PMID 32160526]; DDX23 (BioGRID) [PMID 34079125]; DDX41 (BioGRID) [PMID 30217970]; DEUP1 (BioGRID) [PMID 24613305]; DHX8 (BioGRID) [PMID 34079125]; DISC1 (IntAct) [PMID 12812986]; DNAJB1 (IntAct/BioGRID) [PMID 26496610]; DNAJB11 (IntAct/BioGRID) [PMID 26496610]; DNMBP (BioGRID) [PMID 22863883]; DPM1 (IntAct/BioGRID) [PMID 26496610]; DSC1 (BioGRID) [PMID 23443559]; DSG1 (BioGRID) [PMID 23443559]; DSP (BioGRID) [PMID 23443559]; DTL (BioGRID) [PMID 17106265]; DVL3 (IntAct/BioGRID) [PMID 29568061].
TUBG1 interacts with E2F1 (BIND) [PMID 12808131]; EEF1A1 (BioGRID) [PMID 23443559]; EEF1A2 (BioGRID) [PMID 23443559]; EFTUD2 (BioGRID) [PMID 28515276]; EGFR (BioGRID) [PMID 24797263]; EIF1B (HPRD) [PMID 9566969, 11694571]; EMD (BioGRID) [PMID 34079125]; EML3 (BioGRID) [PMID 30723163]; ERCC3 (BioGRID) [PMID 20208140]; ESR1 (BioGRID) [PMID 25499220]; EXOC4 (HPRD) [PMID 12544826]; EXOC7 (HPRD) [PMID 12544826]; EZH2 (BioGRID) [PMID 36517590]; FAF2 (BioGRID) [PMID 26389662]; FANCA (BioGRID) [PMID 23806870]; FASTKD5 (IntAct/BioGRID) [PMID 26496610]; FBXO6 (BioGRID) [PMID 22268729]; FBXW7 (BioGRID) [PMID 33658012]; FGF2 (BioGRID) [PMID 23443559]; FGF3 (BioGRID) [PMID 23443559]; FLG (BioGRID) [PMID 23443559]; FLII (IntAct/BioGRID) [PMID 26496610]; FOCAD (BioGRID) [PMID 31473790]; FTSJ3 (IntAct/BioGRID) [PMID 29568061]; GANAB (IntAct/BioGRID) [PMID 26496610].
TUBG1 interacts with GCN1 (IntAct/BioGRID) [PMID 26496610]; GNB2 (IntAct/BioGRID) [PMID 29568061, 37689310]; GNL2 (IntAct/BioGRID) [PMID 29568061]; GRK6 (IntAct/BioGRID) [PMID 32707033]; GSK3A (IntAct) [PMID 17139249]; GSK3B (IntAct) [PMID 17139249]; GTF2I (BioGRID) [PMID 23443559]; GTSE1 (IntAct) [PMID 20577264]; H2AC4 (BioGRID) [PMID 27248496]; H2AC8 (BioGRID) [PMID 27248496]; H2AZ2 (BioGRID) [PMID 23443559]; H2BC3 (BioGRID) [PMID 27248496]; H4C1 (BioGRID) [PMID 23443559, 27248496]; H4C11 (BioGRID) [PMID 23443559, 27248496]; H4C12 (BioGRID) [PMID 23443559, 27248496]; H4C13 (BioGRID) [PMID 23443559, 27248496]; H4C14 (BioGRID) [PMID 23443559, 27248496]; H4C15 (BioGRID) [PMID 23443559, 27248496]; H4C16 (BioGRID) [PMID 23443559, 27248496]; H4C2 (BioGRID) [PMID 23443559, 27248496]; H4C3 (BioGRID) [PMID 23443559, 27248496]; H4C4 (BioGRID) [PMID 23443559, 27248496]; H4C5 (BioGRID) [PMID 23443559, 27248496]; H4C6 (BioGRID) [PMID 23443559, 27248496]; H4C8 (BioGRID) [PMID 23443559, 27248496].
TUBG1 interacts with H4C9 (BioGRID) [PMID 23443559, 27248496]; HADHA (BioGRID) [PMID 23443559]; HADHB (BioGRID) [PMID 23443559]; HAUS2 (BioGRID) [PMID 23443559]; HBP1 (BioGRID) [PMID 29911972]; HECW2 (BioGRID) [PMID 24163370]; HELZ (BioGRID) [PMID 23443559]; HNRNPU (BioGRID) [PMID 23443559]; HSP90AA1 (IntAct/BioGRID) [PMID 10225950, 23443559, 26496610]; HSP90AB1 (IntAct/BioGRID) [PMID 23443559, 26496610]; HSPA1A (BioGRID) [PMID 23443559]; HSPA1B (BioGRID) [PMID 23443559]; HSPA1L (BioGRID) [PMID 23443559]; HSPA4 (BioGRID) [PMID 10225950]; HSPA5 (BioGRID) [PMID 23443559]; HSPA7 (BioGRID) [PMID 23443559]; HSPA8 (IntAct/BioGRID) [PMID 23443559, 29568061]; HSPA9 (BioGRID) [PMID 23443559]; HSPBP1 (IntAct/BioGRID) [PMID 29568061]; HSPD1 (IntAct/BioGRID) [PMID 23443559, 26496610]; IKBKG (BioGRID/HPRD) [PMID 17891179]; IRAK1 (IntAct/BioGRID) [PMID 32707033]; IRS4 (BioGRID) [PMID 23443559]; ITFG1 (BioGRID) [PMID 25437307]; KDM6B (BioGRID) [PMID 30224337].
TUBG1 interacts with KEAP1 (IntAct/BioGRID) [PMID 26496610]; KIAA0753 (DIP) [PMID 26297806]; KIF14 (BioGRID) [PMID 25348260]; KIF23 (DIP) [PMID 26297806]; KRAS (BioGRID) [PMID 34079125]; KRT18 (HPRD) [PMID 10444072]; KRT19 (HPRD) [PMID 10444072]; KRT40 (BioGRID) [PMID 33961781]; LAMA1 (IntAct/BioGRID) [PMID 26496610]; LAMA3 (BioGRID) [PMID 23443559]; LAMC1 (BioGRID) [PMID 23443559]; LAMP2 (BioGRID) [PMID 23443559]; LGALS3BP (IntAct/BioGRID) [PMID 26496610, 28514442, 29162697, 33961781]; LGALS7 (BioGRID) [PMID 23443559]; LGALS7B (BioGRID) [PMID 23443559]; LIMA1 (IntAct/BioGRID) [PMID 26496610]; LMBR1L (BioGRID) [PMID 31073040]; LMNB2 (IntAct/BioGRID) [PMID 26496610]; LONP1 (IntAct/BioGRID) [PMID 23443559, 29568061]; LRRK2 (IntAct) [PMID 24725412, 31046837]; LRWD1 (IntAct/BioGRID) [PMID 26496610]; MAGED2 (BioGRID) [PMID 23443559]; MAP2K7 (IntAct/BioGRID) [PMID 32707033]; MAP3K13 (IntAct/BioGRID) [PMID 32707033]; MAPK1 (IntAct/BioGRID) [PMID 31980649].
TUBG1 interacts with MAPK3 (IntAct/BioGRID) [PMID 32707033]; MARK4 (IntAct/BioGRID/HPRD) [PMID 14594945, 14676191]; MAX (BIND) [PMID 12808131]; MICOS10 (BioGRID) [PMID 22114354]; MMP27 (BioGRID) [PMID 23443559]; MRPS34 (BioGRID) [PMID 23443559]; MRPS7 (BioGRID) [PMID 23443559]; MYC (BIND/IntAct/BioGRID) [PMID 12808131, 17314511]; MZT1 (IntAct/BioGRID) [PMID 20360068, 23443559, 26496610, 28514442, 33961781]; MZT2A (IntAct/BioGRID) [PMID 26496610]; MZT2B (IntAct/BioGRID) [PMID 20360068, 23443559, 26186194, 28514442, 29568061, 33961781 and 1 more]; NAPG (BioGRID) [PMID 11278501]; NBEAL2 (IntAct) [PMID 29187380]; NBN (BioGRID) [PMID 19244116]; NDE1 (BioGRID/HPRD) [PMID 11163258]; NDEL1 (BioGRID) [PMID 14970193]; NEDD1 (IntAct/BioGRID) [PMID 19509060, 23443559, 26496610, 33961781, 35271311]; NFKB1 (IntAct) [PMID 25609649]; NINL (BioGRID) [PMID 12852856, 20864540]; NME1 (BioGRID) [PMID 23443559]; NME7 (IntAct/BioGRID) [PMID 23443559, 26496610, 27173435, 35271311]; NR2C2 (BioGRID) [PMID 30463901]; NRBP2 (IntAct/BioGRID) [PMID 32707033]; NTPCR (IntAct/BioGRID) [PMID 29568061]; NTRK1 (BioGRID) [PMID 25921289].
TUBG1 interacts with NUP155 (BioGRID) [PMID 34079125]; NUP85 (HPRD) [PMID 7592789]; OGT (BioGRID) [PMID 32994395]; OLA1 (BioGRID) [PMID 24289923, 29858377]; PANX1 (BioGRID) [PMID 34079125]; PARD6A (BioGRID) [PMID 23469015]; PARP1 (BioGRID) [PMID 34079125]; PCM1 (IntAct/BioGRID) [PMID 29568061, 31067453]; PCNT (IntAct/BioGRID/HPRD) [PMID 12221128, 12812986, 32060285]; PDCD5 (IntAct/BioGRID) [PMID 23443559, 29568061]; PDCD6IP (IntAct/BioGRID) [PMID 12771190, 17853893]; PDCL3 (IntAct/BioGRID) [PMID 26496610, 29568061]; PEX3 (BioGRID) [PMID 34079125]; PFDN1 (IntAct/BioGRID) [PMID 29568061]; PFDN2 (IntAct/BioGRID) [PMID 23443559, 26496610, 29568061]; PFDN5 (IntAct/BioGRID) [PMID 29568061]; PFDN6 (IntAct/BioGRID) [PMID 29568061]; PHB1 (BioGRID) [PMID 27025967]; PIK3R1 (HPRD) [PMID 7592789]; PIK3R2 (HPRD) [PMID 7592789]; PKN3 (IntAct/BioGRID) [PMID 26496610]; PKP1 (BioGRID) [PMID 23443559]; PLEKHA2 (BioGRID) [PMID 19786618]; PLEKHA4 (BioGRID) [PMID 31091453]; PLK1 (BioGRID/HPRD) [PMID 10191277].
TUBG1 interacts with PLPPR2 (BioGRID) [PMID 26186194]; POC1A (BioGRID) [PMID 32060285]; POC1B (BioGRID) [PMID 32060285]; POMK (IntAct/BioGRID) [PMID 32707033]; POU5F1 (BioGRID) [PMID 26687479]; PPFIA1 (IntAct/BioGRID) [PMID 26496610]; PPP4C (BioGRID) [PMID 23966160]; PRDX4 (BioGRID) [PMID 22863883]; PRICKLE3 (IntAct/BioGRID) [PMID 26496610, 33961781]; PRKACA (IntAct/BioGRID) [PMID 26496610]; PRKD2 (BioGRID) [PMID 30018032]; PRKN (BioGRID) [PMID 12928331, 16714300, 35256949, 35509820]; PRNP (BioGRID) [PMID 36543142]; PRPF3 (BioGRID) [PMID 23443559]; PRSS21 (IntAct/BioGRID) [PMID 26496610]; PSKH2 (IntAct/BioGRID) [PMID 32707033]; PSMD8 (BioGRID) [PMID 10225950]; PSME1 (BioGRID) [PMID 10225950]; PTK2 (BioGRID) [PMID 34079125]; PTPN23 (BioGRID) [PMID 23443559]; PWP1 (IntAct/BioGRID) [PMID 29568061]; PXN (BioGRID/HPRD) [PMID 10840040, 11950600]; RAB35 (BioGRID) [PMID 34079125]; RAB8B (BioGRID) [PMID 12639940]; RACGAP1 (HPRD) [PMID 11942621].
TUBG1 interacts with RACK1 (BioGRID) [PMID 30617304]; RAD51 (BioGRID) [PMID 15897881, 25499220]; RAF1 (IntAct/BioGRID) [PMID 31980649]; RASSF1 (BioGRID/HPRD) [PMID 14603253]; RAVER1 (BioGRID) [PMID 23443559]; RB1CC1 (BioGRID) [PMID 34226595]; RBCK1 (HPRD) [PMID 10562286, 11694571]; RECQL4 (BioGRID) [PMID 29229926]; RET (BioGRID) [PMID 29568061, 31067453]; RICTOR (IntAct/BioGRID) [PMID 26496610]; RMC1 (IntAct/BioGRID) [PMID 33144569]; RNF113A (BioGRID) [PMID 35819319]; RNF19A (HPRD) [PMID 11237715]; ROS1 (IntAct/BioGRID) [PMID 35384245]; RPGR (HPRD) [PMID 16043481]; RPL10A (BioGRID) [PMID 23443559]; RPL10L (BioGRID) [PMID 23443559]; RPL13 (BioGRID) [PMID 23443559]; RPL13A (BioGRID) [PMID 23443559]; RPL14 (BioGRID) [PMID 23443559]; RPL17 (BioGRID) [PMID 23443559]; RPL18A (BioGRID) [PMID 23443559]; RPL21 (BioGRID) [PMID 23443559]; RPL22 (BioGRID) [PMID 23443559]; RPL23 (BioGRID) [PMID 23443559].
TUBG1 interacts with RPL24 (BioGRID) [PMID 23443559]; RPL26 (BioGRID) [PMID 23443559]; RPL26L1 (BioGRID) [PMID 23443559]; RPL27AP6 (BioGRID) [PMID 23443559]; RPL3 (BioGRID) [PMID 23443559]; RPL31 (BioGRID) [PMID 23443559]; RPL5 (BioGRID) [PMID 23443559]; RPL6 (BioGRID) [PMID 23443559]; RPL7 (BioGRID) [PMID 23443559]; RPL7AP27 (BioGRID) [PMID 23443559]; RPLP0 (BioGRID) [PMID 23443559]; RPLP2 (BioGRID) [PMID 23443559]; RPN1 (IntAct/BioGRID) [PMID 26496610]; RPS10 (BioGRID) [PMID 23443559]; RPS11 (BioGRID) [PMID 23443559]; RPS13 (BioGRID) [PMID 23443559]; RPS14 (BioGRID) [PMID 23443559]; RPS15 (BioGRID) [PMID 23443559]; RPS15A (BioGRID) [PMID 23443559]; RPS16 (BioGRID) [PMID 23443559]; RPS17 (BioGRID) [PMID 23443559]; RPS18 (BioGRID) [PMID 23443559]; RPS2 (BioGRID) [PMID 23443559]; RPS23 (BioGRID) [PMID 23443559]; RPS25 (BioGRID) [PMID 23443559].
TUBG1 interacts with RPS3 (BioGRID) [PMID 23443559]; RPS3A (BioGRID) [PMID 23443559]; RPS4X (BioGRID) [PMID 23443559]; RPS6 (BioGRID) [PMID 23443559]; RPS8 (BioGRID) [PMID 23443559]; RPS9 (BioGRID) [PMID 23443559]; RYBP (IntAct/BioGRID) [PMID 24981860]; SAMHD1 (BioGRID) [PMID 22863883]; SCAF11 (IntAct/BioGRID) [PMID 26496610]; SDF4 (IntAct/BioGRID) [PMID 26496610]; SEC16A (IntAct/BioGRID) [PMID 29568061]; SEPTIN2 (HPRD) [PMID 12544826]; SEPTIN4 (HPRD) [PMID 12544826]; SEPTIN6 (HPRD) [PMID 12544826]; SGPP1 (IntAct/BioGRID) [PMID 26496610]; SKP1 (BioGRID) [PMID 23443559]; SLC16A11 (IntAct) [PMID 28666119]; SLC25A13 (IntAct/BioGRID) [PMID 29568061]; SMG1 (BioGRID) [PMID 20371770]; SNCA (IntAct/BioGRID) [PMID 26496610]; SNW1 (IntAct/BioGRID) [PMID 20467437]; SOCS1 (BioGRID) [PMID 15456882, 29991678]; SOX2 (IntAct/BioGRID) [PMID 23667531]; SP100 (BioGRID) [PMID 31753913]; SPATA2 (BioGRID) [PMID 31067453].
TUBG1 interacts with SPATC1 (BioGRID/HPRD) [PMID 15280373]; SPINT2 (BioGRID) [PMID 23443559]; SPRTN (BioGRID) [PMID 33567341]; SPTAN1 (BioGRID) [PMID 31062342]; SPTBN1 (BioGRID) [PMID 23443559]; SQOR (IntAct/BioGRID) [PMID 26496610]; SQSTM1 (BioGRID) [PMID 33545068]; STIP1 (IntAct/BioGRID) [PMID 26496610, 33239621]; STUB1 (IntAct/BioGRID) [PMID 29568061]; SUGP2 (IntAct/BioGRID) [PMID 29568061]; SUPT6H (BioGRID) [PMID 23443559]; SYK (BioGRID) [PMID 16322234]; TAF1 (BIND) [PMID 12808131]; TCHP (IntAct/BioGRID) [PMID 27173435]; TCP1 (IntAct/BioGRID) [PMID 23443559, 26496610, 29568061]; TFB2M (IntAct/BioGRID) [PMID 26496610]; TIMM13 (IntAct/BioGRID) [PMID 23443559, 26496610, 29568061]; TIMM50 (IntAct/BioGRID) [PMID 26496610]; TIPARP (BioGRID) [PMID 35439318]; TMPO (IntAct/BioGRID) [PMID 26496610]; TMUB1 (BioGRID) [PMID 24240191]; TOP3B (BioGRID) [PMID 35748872]; TP53 (BioGRID) [PMID 23443559]; TPX2 (BioGRID) [PMID 24509916]; TRIM33 (BioGRID) [PMID 31753913].
TUBG1 interacts with TRIM43 (BioGRID) [PMID 30420784]; TRIM44 (BioGRID) [PMID 34382902]; TRIM67 (BioGRID) [PMID 36215168]; TRIM8 (BioGRID) [PMID 31904480]; TUBA1A (BioGRID) [PMID 23443559]; TUBA1B (HPRD) [PMID 11082048]; TUBA1C (IntAct/BioGRID) [PMID 23443559, 26496610]; TUBA3C (HPRD) [PMID 11082048]; TUBA3D (HPRD) [PMID 11082048]; TUBA4A (BioGRID) [PMID 23443559]; TUBB (BioGRID) [PMID 23443559]; TUBB1 (BioGRID) [PMID 23443559]; TUBB4B (BioGRID/HPRD) [PMID 14594945, 23443559]; TUBG2 (IntAct/BioGRID) [PMID 28514442, 29568061, 33961781, 35271311]; TUBGCP2 (IntAct/BioGRID/HPRD) [PMID 11694571, 20360068, 23443559, 26496610, 27015882, 29568061 and 1 more]; TUBGCP3 (IntAct/BioGRID) [PMID 20360068, 21135143, 23443559, 24509916, 26496610, 27015882 and 2 more]; TUBGCP4 (IntAct/DIP/BioGRID) [PMID 21135143, 21725292, 22939629, 23443559, 26496610, 27015882 and 3 more]; TUBGCP5 (IntAct/BioGRID/HPRD) [PMID 11694571, 20360068, 21135143, 26496610, 27015882, 28514442 and 2 more]; TUBGCP6 (IntAct/BioGRID/HPRD) [PMID 11694571, 23443559, 26344197, 26496610, 29568061]; TWIST1 (BioGRID) [PMID 28779345]; TXNDC12 (IntAct/BioGRID) [PMID 28514442, 33961781]; TXNDC9 (IntAct/BioGRID) [PMID 29568061]; UBB (BioGRID) [PMID 23443559]; UBC (BioGRID) [PMID 33141564]; UBR5 (BioGRID) [PMID 23443559, 32867711].
TUBG1 interacts with UNC5B (BioGRID) [PMID 23443559]; UNC93B1 (IntAct/BioGRID) [PMID 30833792]; WDR62 (IntAct/DIP) [PMID 26297806]; WIZ (IntAct/BioGRID) [PMID 26496610]; XPO1 (BioGRID) [PMID 26673895]; XRN1 (IntAct/BioGRID) [PMID 26496610]; YWHAH (IntAct/BioGRID) [PMID 14676191]; YWHAZ (IntAct/BioGRID) [PMID 14676191]; ZBTB33 (IntAct/BioGRID) [PMID 29568061]; ZC3H11A (BioGRID) [PMID 35271311]; ZFAND3 (BioGRID) [PMID 23443559]; ZNF385C (BioGRID) [PMID 33961781]; ZNF512 (IntAct/BioGRID) [PMID 29568061]; ZRANB1 (BioGRID) [PMID 33853758, 35944360].
TUBG1 is in a complex with APC (CORUM) [PMID 17126424]; IQGAP1 (CORUM) [PMID 17126424]; TUBA1A (CORUM) [PMID 17126424]; TUBGCP2 (CORUM) [PMID 11694571]; TUBGCP3 (CORUM) [PMID 11694571]; TUBGCP4 (CORUM) [PMID 11694571]; TUBGCP5 (CORUM) [PMID 11694571]; TUBGCP6 (CORUM) [PMID 11694571].